# absent plasma cells

Organism: Mus musculus
Source: Mouse Genome Informatics, Mammalian Phenotype annotations of single-gene genotypes

absence of the terminally differentiated, post-mitotic, short-lived cells of the B cell lineage devoted to producing large amounts of immunoglobulin

Genes whose perturbation gives this phenotype (4):
- Cd4 (CD4 antigen): Cd4<tm1Mak>/Cd4<tm1Mak> PMID:17202343
- Igh (immunoglobulin heavy chain complex): Igh<tm1.1Twin>/Igh<tm1.1Twin> PMID:21623346
- Irf4 (interferon regulatory factor 4): Irf4<tm1Mak>/Irf4<tm1Mak> PMID:8999800
- Prdm1 (PR domain containing 1, with ZNF domain): Prdm1<tm1.1Liz>/Prdm1<tm1.1Liz> PMID:22733990

Identifier: MP:0008100
Synonyms: absent plasmacyte
Parent terms: is a decreased plasma cell number
